GO term: transcription initiation at RNA polymerase I promoter
Species: Homo sapiens
Database: Gene Ontology annotations
Description: A transcription initiation process that takes place at a RNA polymerase I gene promoter. Ribosomal RNAs (rRNA) genes are transcribed by RNA polymerase I.
Identifier: GO:0006361
Synonyms: transcription initiation from Pol I promoter; transcription initiation from RNA polymerase I promoter
Parent terms: is a DNA-templated transcription initiation; part of transcription by RNA polymerase I
Child terms with annotated genes: RNA polymerase I preinitiation complex assembly (11)
Aspect: biological process
Evidence codes: IBA biological aspect of ancestor; IDA direct assay; IEA electronic annotation; IGI genetic interaction; NAS non-traceable author statement

Genes annotated directly (20):
- CAVIN1 (caveolae associated protein 1): involved in, IDA PMID:9582279; IBA; IEA
- POLR1A (RNA polymerase I subunit A): involved in, NAS PMID:23150253
- POLR1B (RNA polymerase I subunit B): involved in, NAS PMID:23150253
- POLR1C (RNA polymerase I and III subunit C): involved in, NAS PMID:23150253
- POLR1D (RNA polymerase I and III subunit D): involved in, NAS PMID:23150253
- POLR1E (RNA polymerase I subunit E): involved in, IDA PMID:16809778; NAS PMID:23150253
- POLR1F (RNA polymerase I subunit F): involved in, NAS PMID:23150253
- POLR1G (RNA polymerase I subunit G): involved in, IDA PMID:16809778; NAS PMID:23150253
- POLR1H (RNA polymerase I subunit H): involved in, NAS PMID:23150253
- POLR2E (RNA polymerase II, I and III subunit E): involved in, NAS PMID:23150253
- POLR2F (RNA polymerase II, I and III subunit F): involved in, NAS PMID:23150253
- POLR2H (RNA polymerase II, I and III subunit H): involved in, NAS PMID:23150253
- POLR2K (RNA polymerase II, I and III subunit K): involved in, NAS PMID:23150253
- POLR2L (RNA polymerase II, I and III subunit L): involved in, NAS PMID:23150253
- RRN3 (RNA polymerase I transcription factor RRN3): involved in, IDA PMID:11250903; IEA; IBA
- RRN3P1 (RRN3 pseudogene 1): involved in, IEA
- RRN3P2 (RRN3 pseudogene 2): involved in, IEA
- TAF1 (TATA-box binding protein associated factor 1): involved in, IGI with UBTF, TAF1C PMID:12498690
- TAF1C (TATA-box binding protein associated factor, RNA polymerase I subunit C): involved in, NAS PMID:12498690
- UBTF (upstream binding transcription factor): involved in, IDA PMID:12498690; IDA PMID:16809778; IDA PMID:16858408

Complexes and other annotated entities (1):
- DNA-directed RNA polymerase I complex: involved in, NAS PMID:23150253

Further genes annotated to more specific terms (7):
- UBTFL1 (upstream binding transcription factor like 1)
- TBP (TATA-box binding protein)
- SMARCA4 (SWI/SNF related BAF chromatin remodeling complex subunit ATPase 4)
- SMARCB1 (SWI/SNF related BAF chromatin remodeling complex subunit B1)
- UBTFL6 (UBTF like 6 (pseudogene))
- BAZ2A (bromodomain adjacent to zinc finger domain 2A)
- TAF1B (TATA-box binding protein associated factor, RNA polymerase I subunit B)
